# Ehlers-Danlos syndrome arthrochalasia type 2

Organism: Homo sapiens
Source: Rat Genome Database disease ontology annotations
Evidence codes: IAGP association of genotype and phenotype

An Ehlers-Danlos syndrome that has material basis in heterozygous mutation in the COL1A2 gene on chromosome 7q21.

Genes annotated directly (2):
- COL1A2 (collagen type I alpha 2 chain): IAGP from ClinVar; IAGP from OMIM; IAGP from ClinVar PMID:11007540; 17 more
- COL1A1 (collagen type I alpha 1 chain): IAGP from ClinVar PMID:18311573

Identifier: DOID:0080728
Synonyms: EDS7B; EDSARTH2; EDS VIIB; Ehlers-Danlos syndrome type VIIB, autosomal dominant
Parent terms: is a autosomal dominant disease; is a Ehlers-Danlos Syndrome Type 7
